proct
Caenorhabditis elegans, WormBase anatomy annotations

Male proctodeum, union of intestine and vas deferens, contains copulatory spicules

Identifier: WBbt:0004832
Parent terms: is a proctodeal cell

Genes expressed here (1):
- lin-29 (C2H2-type domain-containing protein;Zinc finger transcription factor lin-29): WBPaper00003403
